# TSPYL1

Organism: Homo sapiens
Source: Harmonizome dataset Pathway Commons Protein-Protein Interactions
Set type: interacting protein
Association: protein-protein associations from low-throughput or high-throughput protein-protein interaction data
Measurement: association by data aggregation

TSPY-like 1. The protein encoded by this gene is found in the nucleolus and is similar to that of a family of genes on the Y-chromosome. This gene is intronless. Defects in this gene are a cause of sudden infant death with dysgenesis of the testes syndrome (SIDDT). [provided by RefSeq, Dec 2009] (NCBI Entrez Gene Database, 7259)

Genes (44):
APP AURKB CUL4A DCAF1 DCAF10 DDA1 DDB1 ELAVL1 EME1 ERCC1 ERCC4 GID8 HAP1 KIF2C KPNA1 LRRC1 MOB1A MSH2 MSH3 MUS81 NOP53 NUP188 NUP50 PGAM5 PLK1
PNMA2 PSMB4 RAE1 RASSF2 RASSF4 RUNDC3B SAV1 SIRT1 SLX1B SLX4 SLX4IP SOX2 STK3 STK4 TERF2 TERF2IP TEX10 THAP12 UBC

Link: http://www.ncbi.nlm.nih.gov/gene/7259
